# gga-miR-6577-3p

Organism: Gallus gallus
Source: miRDB v6.0
Method: targets predicted by MirTarget, scored from 50 to 100; a score above 80 is most likely real

Predicted targets, score 80 to 90 (28):
- PLD1 (phospholipase D1)
- YPEL1 (yippee like 1)
- MARCHF5 (membrane associated ring-CH-type finger 5)
- ZC3H15 (zinc finger CCCH-type containing 15)
- MITF (melanocyte inducing transcription factor)
- HAPSTR1 (HUWE1 associated protein modifying stress responses)
- PANK4 (pantothenate kinase 4)
- ANO3 (anoctamin 3)
- RHBDL3 (rhomboid like 3)
- PDZRN4 (PDZ domain containing ring finger 4)
- ZNF512 (zinc finger protein 512)
- SMAD9 (SMAD family member 9)
- UBE2Z (ubiquitin conjugating enzyme E2 Z)
- BCR (BCR activator of RhoGEF and GTPase)
- RAD51 (RAD51 recombinase)
- SSBP2 (single stranded DNA binding protein 2)
- SLC43A2 (solute carrier family 43 member 2)
- TNNI1 (troponin I type 1 (skeletal, slow))
- PGAM5 (PGAM family member 5, mitochondrial serine/threonine protein phosphatase)
- COL15A1 (collagen type XV alpha 1 chain)
- PCASP1 (paracaspase 1)
- LOC396380 (glutathione transferase)
- CRCBL (cytokine receptor common subunit beta-like)
- GJA1 (gap junction protein alpha 1)
- DGKB (diacylglycerol kinase beta)
- KRT80 (keratin 80)
- CNOT4 (CCR4-NOT transcription complex subunit 4)
- MYPN (myopalladin)

Predicted targets, score 90 to 100 (5):
- SLK (STE20 like kinase)
- HAO2 (hydroxyacid oxidase 2)
- CEP135 (centrosomal protein 135)
- LIPA (lipase A, lysosomal acid type)
- TAF5 (TATA-box binding protein associated factor 5)

Transcript models since retired from RefSeq, score 80 or more (20):
XM_003642768, XM_004938302, XM_004942018, XM_015280512, XM_015281502, XM_015281876, XM_015281877, XM_015281879, XM_015286890, XM_015288717, XM_015289621, XM_015289630, XM_015289636, XM_015291712, XM_015292036, XM_015293332, XM_015294390, XM_015296458, XM_015299233, XM_425857
